ZSCAN2 (zinc finger and SCAN domain containing 2)
Homo sapiens, ChEA3 tissue library, brain

Content: genes co-expressed with the factor in samples of this tissue

Co-expressed genes (300):
RP11-478C1.8, RPL7P30, NPVF, DCAF12L1, GNAT1, C8B, GS1-115G20.2, VN2R19P, GAPDHP66, TUBA1A, RP11-126O22.3, GEMIN8P4, RP4-591B8.3, KRT18P7, WFDC10B, TUBB, RPL3P11, RP11-684B2.3, ITIH3, USHBP1, RP11-467M13.2, RP11-680G24.1, RPL7L1P8, THRAP3, ZNF286A,
SEC14L6, H3P6, ATP8B3, RDH16, TERB1, AKR1C6P, CLK3P2, NREP, KDM5B, PPP1R17, TTI1, RP3-352A20.1, WDR62, JPT1, LCOR, ATAT1, ZNF135, BACH2, APELA, PIN1P1, CHD7, FDFT1, TBXA2R, ZNF286B, TMEM236,
DUX4L50, IGF1R, G2E3, TMSB15A, SCUBE1, PDE6A, RP5-827A12.2, TDRD12, PPIAP27, ZSCAN20, ZNF814, CABP4, N4BP2, CPNE1, ELAPOR1, GBP6, TCF23, MTF2, MCOLN2, COG4, ALPK1, FNBP1L, MLLT11, UIMC1, DPYSL2,
STMN1, SINHCAF, TRIM73, TPTE2P2, CD300LG, CTB-161J7.2, SIGLEC8, HCAR1, ZFHX4, RP11-597G23.1, CTB-167G5.6, GPR151, TSPAN16, METTL2B, TP53BP1, NANOG, CBX3P4, TNFRSF9, DHRS1, THUMPD1, RP11-68D16.1, DCAF7, USP3, CA6, MAGED2,
SPATA31C1, ADNP, ZNF462, NONO, YTHDF2, RP11-111M22.2, RP11-307A17.2, RP1-76C18.1, PTBP2, TMEM131L, MRPS17P1, CRMP1, RP11-386I23.1, CA5A, ACER1, ARID1A, PSMB5, FEZF2, CCN5, IGSF9, KDM1A, TTC28, RNFT2, RP11-467J12.4, PSMB6,
REDIC1, VASH2, CHST5, TMEM256P2, CSNK1A1, IZUMO2, MASP1, CCDC38, ZNF618, AC156455.2, SF3B1, LBR, AC011295.1, RP11-126O22.9, CRX, LRRD1, PCDHA9, LRRC74B, CKS2, CIMIP6, OR7D2, SACK1F, TMEM33, MARCKSL1P2, G3BP1,
RP5-1163L11.2, CD24, CLEC17A, EHMT1, INSR, OCLN, ZC3H4, DET1, DAAM1, RP11-244E17.1, TMEM128, SLC22A25, ABCC6, RP11-203I16.7, RP11-690I21.3, TESMIN, MAP6, RBM4, IDH1, EEF1A1P6, ZKSCAN2, RAD54L2, REC8, DRC3, MCOLN3,
DCC, ARHGAP42P3, TXLNA, SBNO1, ZNF556, AP1S3, EFCAB3, LRRC10, MAP1B, LRRC72, USP22, ZBTB8B, ZNF587, SHISAL2A, TRA2A, SCIN, RPL3, SRGAP1, CBX5, GUCY2GP, CTTNBP2NL, CTBP2P6, SLC51A, ZBTB10, KRT87P,
RP11-384K6.6, EEF1A1P11, PHF6, ANKRD10, SLC29A4, NHSL1, FBXO48, TGFBR1, RP4-635E18.9, STAG3L2, GAL3ST4, NUGGC, BCL11A, AC000374.1, AL365202.1, ANKRD44, SLC35F5, PLIN5, XPR1, NKAIN1, MTO1, MZB1, TMPRSS4, TOR1AIP2, CATIP,
EEF1G, PTPN7, RHEX, ILF2, FFAR2, NLRP12, ANKLE1, RP11-274B21.2, NARF, SLX4IP, SGPL1, ZNF253, LAX1, MIOX, BRD3, MN1, GPC2, ACLY, CCNB2, GTSF1, ARID2, RP11-286N22.8, TTC39C, CTBP2P3, AKAP13,
SPACDR, RP11-526A4.1, RPS2P45, PRDX2, DPYSL5, LY9, SSBP2, PRKX, TAT, CNOT9, CDON, CSNK2A2, CTB-167G5.7, CIAPIN1, SPDYE21, RP13-130D24.1, RAB3D, AMD1P4, XDH, DENND2C, RP13-492C18.1, C4orf36, SLCO5A1, MOCOS, EPHA1,
TRIM24, MORN4, DNAJB13, MAPK1IP1L, DCX, SLC5A1, LEUTX, KIF14, NECTIN4, KLF7, AGO1, DMRT3, C5AR2, GLI3, MTPAP, KCNK6, FAM110D, SLC44A3-AS1, KIR3DX1, PHB1P3, RP13-150K15.1, ZNF738, TIA1, PIF1, ARHGAP28
